Organism: Rattus norvegicus
Source: miEAA, GO Annotations indirect mature

microRNAs (1):
rno-miR-195-5p

microRNA set: serine-type endopeptidase inhibitor activity (GO:0004867)
